# ZNF740 (zinc finger protein 740)

Organism: Homo sapiens
Source: ChEA3 tissue library, lung
Content: genes co-expressed with the factor in samples of this tissue

Co-expressed genes (300):
SMG5, DCAF8, RPRD1B, KHNYN, SRSF1, TAF15, CLK2, DIDO1, SNRNP200, PRRC2A, CCAR2, LSM14B, SPIN3, RGP1, ACIN1, HNRNPA2B1, LRPPRC, RAD23B, RP11-22B23.1, FOXJ3, ASXL2, HNRNPU, RALGAPB, CPSF7, USP19,
FAM168B, UBR4, GCN1, SNRNP70, GGA3, FAN1, EIF4B, NOP9, LRP6, UBTF, PRPF40B, KIAA0753, CMTR1, GPR107, DHX15, KHDC4, SART3, ZNF112, SPTAN1, TRIM37, PREPL, MAN1B1, MAP4K3, MYBBP1A, SMARCD1,
DVL2, PRP4K, CEP164, NUFIP2, RAD54L, UBE3C, HP1BP3, SF1, ARFGAP1, ZNF282, CAD, MSH2, PDCD11, SUPT16H, PIP4K2B, HNRNPD, RPTOR, TOP3B, SYMPK, PRRC2B, PUM2, POLR1A, PPFIA3, DDX46, CREBZF,
QSOX2, DNAJC11, ASPDH, DDX11, IQGAP3, DDX31, BLTP2, NEMP1, KDM2A, RP4-816N1.8, RTEL1, SAFB, SYNCRIP, DROSHA, ERCC3, SFSWAP, TAF1C, AFG3L2, RPL6, HAPLN2, KAT2A, CLASRP, FANCG, DHX37, REXO4,
ZNF300, MYSM1, ZFP41, HDGF, GBA2, PTBP1, DDX39B, NPLOC4, RCC2, TEX22, TAOK2, TRPC4AP, PAXBP1, BRD8, RNF31, IFT80, EDC4, HNRNPL, BRME1, U2SURP, RBM33, MYO19, CHD3, SNAPC4, PRKDC,
CHTF18, ANP32A, KDM5C, XPO1, WDR70, RBM39, TARDBP, EP400, SH2B1, METTL25B, NDOR1, UNC119B, ZNF664, RPL22, NSUN2, CHD8, AURKB, PPP6R3, KIFC1, ZBTB5, ANAPC2, WDR35, CBX1, SUDS3, PKN2,
LUC7L3, U2AF2, RCC1, HSP90B1, CTPS1, SP1, FBXO41, NUP205, CEP85, RFC5, INCENP, NCAPD2, TFCP2, FXR1, USP21, RNF123, TRRAP, DYNC1LI2, EXOC6B, NUP133, DDX12P, GANAB, CHD4, MOV10, SMARCAD1,
POLR1B, PUS7, SACK1D, SHC1, ILF3, LARP4, NCAPD3, HNRNPM, NCAPG2, SMCR8, DHX38, OBSCN-AS1, TATDN2, CNOT1, TICRR, NUCLEOLIN, FBF1, NMT1, NONO, ZRANB2, CBX6, ACAD10, INO80E, RANBP10, EWSR1,
HUWE1, ADAR, PTCD3, CDCA2, ZNF142, TFAP2A, CBX8, ZMYM3, AJM1, TMEM259, ATL2, BUB1, PEX5, PABPN1, RNF40, CCDC71, DDX23, LNP1, CRAMP1, FANCA, TCERG1, ASXL1, CTB-60B18.22, RBM19, OGT,
HNRNPA3, ZNF783, UBQLN4, MBTPS1, H1-0, PPIL2, LLNLR-304A6.2, ACAD9, ATXN1L, PLEKHG4, ENTR1, SFPQ, RPL7A, MCIDAS, WNT8B, ZNF768, WDR4, GRIN1, REV1, QARS, ARF3, AKAP1, MCM3AP, MSH6, CSNK1D,
HJURP, ZKSCAN8, MPRIP, MTA1, PTPDC1, CMTM4, CDCA8, CALR3, APP, USP22, HNRNPA1, HNRNPC, USP36, DHX33, MTNAP1, TPCN1, ELAC2, DHX16, RING1, PRPF8, SUN1, TRMU, CPSF1, MED1, PELP1,
SP3, LARS2, UBP1, WDR6, FAM168A, METTL3, AP2B1, NUMA1, SRSF10, POLR2B, PXN, PNN, PRPF3, TWNK, MMS19, PRPF19, MELK, NOP2, MZF1, SREBF1, NEU3, TMEM94, SOCS4, ECPAS, VAV2
